# selenocysteine-tRNA ligase activity

Organism: Gallus gallus
Source: Gene Ontology annotations
Aspect: molecular function
Evidence codes: IEA electronic annotation

Catalysis of the reaction: tRNASec + L-Ser + ATP = Ser-tRNASec + AMP + diphosphate.

Genes annotated directly (1):
- SARS1 (seryl-tRNA synthetase 1): enables, IEA

Identifier: GO:0098619
Parent terms: is a aminoacyl-tRNA ligase activity
